# MP_ABNORMAL_CIRCULATING_NORADRENALINE_LEVEL

Organism: Mus musculus
Source: MSigDB 2026.2.Mm, Mammalian Phenotype Ontology

aberrant blood amount of the hormone secreted by the adrenal medulla and acts as a neurotransmitter in the sympathetic peripheral nervous system and in some tracts of the CNS; noradrenaline is the demethylated biosynthetic precursor of epinephrine

Members (17):
- Dbh (dopamine beta hydroxylase)
- Chga (chromogranin A)
- Crh (corticotropin releasing hormone)
- Npas2 (neuronal PAS domain protein 2)
- Pdc (phosducin)
- Kl (klotho)
- Bmal1 (basic helix-loop-helix ARNT like 1)
- Vav3 (vav guanine nucleotide exchange factor 3)
- Braf (B-Raf proto-oncogene, serine/threonine kinase)
- Vav2 (vav guanine nucleotide exchange factor 2)
- Ffar3 (free fatty acid receptor 3)
- Epas1 (endothelial PAS domain protein 1)
- Acvrl1 (activin A receptor, type II-like 1)
- Nr3c1 (nuclear receptor subfamily 3, group C, member 1)
- Aldh7a1 (aldehyde dehydrogenase family 7, member A1)
- Egln3 (egl-9 family hypoxia-inducible factor 3)
- Slc6a2 (solute carrier family 6 (neurotransmitter transporter, noradrenalin), member 2)

Exact source: MP:0005663
